Organism: Homo sapiens
Source: ChEA3 tissue library, liver
Content: genes co-expressed with the factor in samples of this tissue

Co-expressed genes (300):
MATN3, GXYLT1P1, SPRR2B, TRH, TNNI2, STAR, QPCT, KRTAP6-1, CST4, CYP4F29P, ZNF114P1, HMX1, CYP11B1, RP1-172I22.1, OR7E89P, RP11-374I15.1, RP11-659G9.1, RP11-769N22.2, CTB-31C7.3, RP11-402D21.3, RP11-432M8.17, RP11-200A13.2, TIMM8BP1, CTD-2555K7.1, RP4-800G7.1,
RP11-561N12.2, ZFAND6P1, LLNLF-191C12.1, AC073072.1, RP11-497K15.1, GAPDHP55, RP11-652G5.1, COLGALT2, CSN2, OR6C69P, AC097523.1, PIN4P1, AC013470.6, RP11-492M23.2, RPL37P23, NNAT, ODAM, RPL6P12, ERP27, RP11-365F18.1, SP6, CHGB, IGFL3, RPS7P6, VN1R48P,
IL4, PRRX2, EIF4A2P2, IGDCC3, KCNK3, PSPH, RP4-614C10.3, RPSAP49, CYP11A1, MACROH2A2, NR5A1, CTD-3035D6.1, RP11-242D8.3, WIF1, RPS5P2, RPL5P26, RPL3P8, RASGRF1, RP11-386I14.3, POU2AF3, LIX1, TBX4, PHYHIPL, RPS7, RPL12P4,
SMYD3, RPL37P6, CDC42P6, CYP4F35P, NPPB, INHA, SALL3, HSPD1P14, LL22NC03-22A12.9, GNG4, OR7E11P, TBXT, RPS3AP25, SCARB1, DPP10, RP11-346D6.4, PCP4, WFIKKN2, OLIG3, CH17-260O16.1, POLR1D, FGF3, APCDD1, CD46, RXFP3,
SPATC1L, CIMAP3, CHRNA3, SNTG1, PLPPR5, CRIPTO, TOMM34, RPL7P26, LARP4P, MPST, TMEM98, FUT9, PSPHP1, MYCN, BMP4, FREM1, ACP1, MEX3A, HABP4, CACNA1S, RP4-734P14.4, VENTXP4, TMEM97, RP11-959I15.1, LEF1,
HOXB1, TIMCC, ALDH1A2, DRC11, VANGL2, CRB2, SLC7A3, NDUFB2P1, AC116050.1, RPL34P18, MSX2, NRP2, DPCD, FAM3B, TRIB2, MOB4, FSTL4, ATP6V1G1P7, IGFBPL1, CNGA2, LA16C-60G3.6, ASPSCR1, ASB4, SH3YL1, CHRND,
PBXIP1, RPL21P44, RP11-314A20.1, COL26A1, ACTC1, DAPL1, HEY1, NOTUM, TMEM88, QPCTL, STMN1, RP3-423B22.5, FAM166AP4, MSGN1, HSDL1, RP1-288M22.1, ACTBP7, PCDH8, AJAP1, GLB1, PIGU, EEF1A1P28, TMEM9, CFC1, ZSWIM5,
PLPPR3, EPHA6, TACC1, THEMIS3P, DDAH2, DKK2, APTX, FAM149B1P1, AGRP, COLEC12, SUPT3H, FGF9, NKAIN4, CTC-458A3.1, RHOBTB1, CD8B, RPS4XP23, CYP4F44P, EIF3E, USH1G, BIRC7, HDAC2, RPS19, ITM2C, RHBG,
HAND1, GSTA4, ZNF581, GDF15, NME4, SSC4D, ZNRF3, AMZ2P2, MUCL1, HAPLN1, SMOC2, RPL5P11, KRT74, BGLAP, PTCH1, CDK4P1, PLSCR5, QARS, OSCP1, NAT14, EDN3, RPS4X, PRKCG, PPM1H, GPC4,
ZNF692, RPS14, PJA1, RPS18, FBLN1, RP11-259G18.2, MT3, CTSC, SALL4, RPL13AP5, RPL18A, ASCL5, GAPDHP74, DLG3, OLA1, FFAR1, CYP11B2, GPD1L, RPL7P1, CIMIP2B, SYP, RP3-417G15.1, WIPF3, PRSS2, CA4,
RPL29, TRBV8-2, TMEM101, ST8SIA3, DMAC2, PYGO2, KDELR1, NPY, TEKT2, AC007969.5, PIGZ, ZNF736P9Y, LDOC1, PLD2, PRCC, ISYNA1, RP11-287D1.3, LHX1, FATE1, LIPE, TEX101, HHIPL2, SSB, EPB41L1, NR2C2AP,
CIB2, NCSTN, ZSCAN10, GPX5, PMF1, NIPSNAP2, SSR2, TUBA5P, MNX1, FGF20, ODAD3, RPL23AP44, CCNJL, RBP1, L3MBTL1, RPL34, CFAP36, LGR5, RPL6P5, RPL14, SMYD2, GAPDH, MTA3, MORN4, C2orf15

Transcription factor: EVX1 (even-skipped homeobox 1)
